Organism: Rattus norvegicus
Source: Gene Ontology annotations
Aspect: biological process
Evidence codes: ISO sequence orthology

Genes annotated directly (1):
- F3 (coagulation factor III, tissue factor): involved in, ISO

GO term: activation of plasma proteins involved in acute inflammatory response
Any process activating plasma proteins by proteolysis as part of an acute inflammatory response.
Identifier: GO:0002541
Parent terms: is a protein processing; part of acute inflammatory response
